# Fondaparinux sodium

Organism: Homo sapiens
Source: Harmonizome dataset HMDB Metabolites of Enzymes
Set type: metabolite
Association: protein-metabolite associations by manual literature curation
Measurement: association by literature curation

An organic sodium salt, being the decasodium salt of fondaparinux. (Chemical Entities of Biological Interest Ontology, CHEBI_31632)

Genes (8):
UGT2B7, UGT1A6, UGT1A9, UGT1A1, UGT1A4, SERPINC1, F10, UGT2B4

Link: http://www.hmdb.ca/metabolites/HMDB14709
